Usher syndrome type 3A
Caenorhabditis elegans, Alliance of Genome Resources disease annotations

An Usher syndrome type 3 that has material basis in homozygous or compound heterozygous mutation in the CLRN1 gene on chromosome 3q25.

Identifier: DOID:0110841
Synonyms: USH3A; Usher syndrome type IIIA
Parent terms: is a Usher syndrome type 3
Evidence codes: IEA electronic annotation

Associated genes (1):
- Y67D8C.22 (G_PROTEIN_RECEP_F1_2 domain-containing protein;LMBR1-like membrane protein): implicated via orthology, IEA based on CLRN1 (Hsa), Clrn1 (Mmu), clrn1 (Dre)
